Set: SNF2
Species: Saccharomyces cerevisiae
Database: YeastEnrichr library PPI Hubs BioGRID 2018
Set type: interaction partners of the named gene

Genes (104):
- RPL34B (60S ribosomal protein eL34 RPL34B)
- HIR2 (Hir2p)
- SSA2 (Hsp70 family chaperone SSA2)
- CCR4 (CCR4-NOT core exoribonuclease subunit CCR4)
- SRB4 (Srb4p)
- RPL16A (60S ribosomal protein uL13 RPL16A)
- RPL11B (60S ribosomal protein uL5 RPL11B)
- TSC11 (TORC2 complex subunit TSC11)
- SMY1 (Smy1p)
- PAB1 (polyadenylate-binding protein)
- HSF1 (stress-responsive transcription factor HSF1)
- SWP82 (Swp82p)
- ASF1 (nucleosome assembly factor ASF1)
- RPL36B (60S ribosomal protein eL36 RPL36B)
- MEC1 (protein kinase MEC1)
- RPL26A (60S ribosomal protein uL24 RPL26A)
- HMT1 (protein-arginine omega-N methyltransferase HMT1)
- SWI1 (Swi1p)
- PUB1 (Pub1p)
- CBC2 (nuclear cap-binding protein subunit CBC2)
- SLT2 (mitogen-activated serine/threonine-protein kinase SLT2)
- CPR1 (peptidylprolyl isomerase CPR1)
- HIST2H3C
- HDA2 (Hda2p)
- STB2 (Stb2p)
- ARP8 (Arp8p)
- KAR2 (Hsp70 family ATPase KAR2)
- RPL34A (60S ribosomal protein eL34 RPL34A)
- UBA4 (Uba4p)
- RPS2 (40S ribosomal protein uS5 RPS2)
- HAP4 (transcription factor HAP4)
- PUF3 (mRNA-binding protein PUF3)
- SNF6 (Snf6p)
- HHF2 (histone H4)
- RFX1 (Rfx1p)
- ENP1 (snoRNA-binding rRNA-processing protein ENP1)
- STE50 (Ste50p)
- SPN1 (transcription factor SPN1)
- VAM6 (Vam6p)
- PRP43 (DEAH-box ATP-dependent RNA helicase PRP43)
- RLM1 (Rlm1p)
- YDJ1 (type I HSP40 co-chaperone YDJ1)
- TAF14 (TATA-binding protein-associated factor TAF14)
- GZF3 (Gzf3p)
- HHF1 (histone H4)
- HIR1 (Hir1p)
- SBP1 (Sbp1p)
- SWI5 (DNA-binding transcription factor SWI5)
- STH1 (RSC chromatin remodeling complex ATPase subunit STH1)
- PBP4 (Pbp4p)
- SMT3 (SUMO family protein SMT3)
- MCK1 (serine/threonine/tyrosine protein kinase MCK1)
- HTA2 (histone H2A)
- RSC8 (Rsc8p)
- GCN5 (histone acetyltransferase GCN5)
- DSN1 (MIND complex subunit DSN1)
- SWI3 (Swi3p)
- ARP9 (Arp9p)
- HIST1H2AJ
- HHT2 (histone H3)
- RPL11A (60S ribosomal protein uL5 RPL11A)
- ARP7 (Arp7p)
- MSN2 (stress-responsive transcriptional activator MSN2)
- SPT10 (Spt10p)
- SIR3 (chromatin-silencing protein SIR3)
- HHT1 (histone H3)
- HIST1H4A
- RTT106 (Rtt106p)
- CHS5 (Chs5p)
- TYE7 (Tye7p)
- LSM1 (Lsm1p)
- ISW1 (chromatin-remodeling ATPase ISW1)
- SNF5 (Snf5p)
- RPL35B (60S ribosomal protein uL29 RPL35B)
- RPL35A (60S ribosomal protein uL29 RPL35A)
- RAP1 (DNA-binding transcription factor RAP1)
- GCN4 (amino acid starvation-responsive transcription factor GCN4)
- YAP1 (DNA-binding transcription factor YAP1)
- PRP19 (E3 ubiquitin-protein ligase PRP19)
- MED7 (mediator complex subunit MED7)
- RIO2 (protein kinase RIO2)
- SNF11 (Snf11p)
- PHO4 (phosphate-sensing transcription factor PHO4)
- HIST1H2BJ
- RTT102 (Rtt102p)
- ISW2 (DNA translocase)
- RCK1 (putative serine/threonine protein kinase RCK1)
- SNF12 (Snf12p)
- GAL11 (Gal11p)
- HTA1 (histone H2A)
- HTB1 (histone H2B)
- SPT21 (Spt21p)
- LCD1 (Lcd1p)
- RPS12 (40S ribosomal protein eS12 RPS12)
- RPL36A (60S ribosomal protein eL36 RPL36A)
- DHH1 (DExD/H-box ATP-dependent RNA helicase DHH1)
- ADA2 (chromatin-binding transcription regulator ADA2)
- YGR161C-C (gag protein)
- GAL4 (galactose-responsive transcription factor GAL4)
- HEK2 (Hek2p)
- MYO4 (myosin 4)
- RPL26B (60S ribosomal protein uL24 RPL26B)
- MRPL16 (mitochondrial 54S ribosomal protein uL16m MRPL16)
- HPC2 (Hpc2p)
